Gene set: trim26
Species: Homo sapiens
Database: Harmonizome dataset GeneRIF Biological Term Annotations
Description: tripartite motif containing 26. The protein encoded by this gene is a member of the tripartite motif (TRIM) family. The TRIM motif includes three zinc-binding domains, a RING, a B-box type 1 and a B-box type 2, and a coiled-coil region. The protein localizes to cytoplasmic bodies. Although the function of the protein is unknown, the RING domain suggests that the protein may have DNA-binding activity. The gene localizes to the major histocompatibility complex (MHC) class I region on chromosome 6. Alternatively spliced transcript variants encoding the same protein have been found for this gene. [provided by RefSeq, Jun 2011] (NCBI Entrez Gene Database, 7726)
Set type: biological term
Association: gene-biological term associations from literature-supported statements describing functions of genes
Measurement: association by literature curation

Genes (3):
- HLA-DRB3 (major histocompatibility complex, class II, DR beta 3)
- RNF5 (ring finger protein 5)
- TRIM26 (tripartite motif containing 26)
